Organism: Homo sapiens
Source: ChEA3, Enrichr query co-occurrence library
Content: the 300 genes that most often appear with the factor in gene lists submitted for enrichment analysis

Co-occurring genes (298):
NFIB, NFIA, PXDN, NFIC, BHLHE40, EGR1, DDR2, HHAT, NCOA3, TNS1, AHNAK, TCF7L2, DPYSL2, SPARC, LRIG1, COL1A1, HOOK2, ITM2C, PRNP, CTDSP2, IGFBP5, DLEC1, C1D, NCOR2, COL5A1,
TIMP2, PTP4A3, FOS, ZFP36L1, JUN, ZBTB20, KLF9, ANK1, ZFHX3, TIMP3, PLEC, EPAS1, FGFR1, PLPP3, CDKN1A, IGFBP4, TXNIP, CCND1, ID2, GSN, VIM, SGK1, NRP1, CCND2, MGLL,
HOOK1, DUSP12, MLF2, RHOB, APP, THBS1, HTRA1, COL6A1, ZMIZ1, PMEPA1, NR2F2, CAV1, AURKB, MEF2C, MRTFA, ZBTB16, TNS3, NDRG1, FN1, CD44, COL1A2, FBN1, NAV2, EMP1, FASN,
RORA, LMNA, DNPEP, LGALS1, FOSL2, EGFR, FSTL1, SH3PXD2A, TGM2, TPM1, ARID5B, COL4A1, CALD1, PLPPR3, ZEB2, TGFBR3, CAVIN1, DDIT4, CD9, TGFBI, SOX9, ID3, KLF4, PKN1, PXMP2,
TINAGL1, COL4A2, RXRA, BCL6, CXCL12, FOXO3, MEIS1, SYNPO, TRAF3, GAS6, LPAR1, IFITM3, PIK3R1, CELSR1, THRA, ZCCHC24, NAV1, IGF1R, HSPB1, GADD45B, PRKCSH, CCN1, CKB, MYH9, TNC,
PDGFRA, JUNB, PBX1, SOX4, MAP1B, SERPINB8, FLNB, PIGU, SMAD3, LTBP2, MYLK, BTG2, SERPINE2, RERE, CACNA1A, TSC22D1, CCN2, SVIL, RUNX1, CXXC5, FSCN1, DCN, FOXP1, LTBP4, KLF6,
TGFBR2, IGFBP3, PTPRF, IGFBP7, ANK3, AUTS2, COL6A2, DPYSL3, AKAP12, NEDD4L, SMARCA2, ID1, HSPG2, PALLD, SORL1, VCAN, ZFP36L2, CSRP1, ATP1B1, TRIM2, SLC7A5, NR2F1, LGALS3BP, COL3A1, ACTA2,
ABCA1, CRYAB, ERRFI1, ANXA2, DST, VEGFA, CELF2, MAFB, MMP2, CITED2, ETS1, CLU, CHD6, POLR1G, ANXA1, IRS2, NDRG2, KLF13, LOXL2, MICAL2, LIFR, ATP2B4, PCDHB16, SPTBN1, EBF1,
NREP, ACTB, GJA1, IRS1, PHLDA1, NCAM1, ABLIM1, SEMA3C, PRKCA, ADAMTS1, CEBPB, PRSS23, APOE, SMIM29, SULF2, NR4A2, DKK3, EEF2, MYC, SERPINF1, AXL, LGALS3, LAMC1, PLXND1, CNN3,
CADM1, ALCAM, COL5A2, LIMCH1, GAS7, FADS1, CFH, CSTB, TGFB2, NR4A1, PDPK1, HIPK2, CRIM1, FRMD4A, NIBAN2, TEAD1, HIVEP2, MARCKS, BGN, GNAS, CCDC80, B2M, COL6A3, CDH11, NIBAN1,
MFGE8, DDAH1, SAMD4A, ATXN1, BASP1, GATD3, GLUL, SERPINH1, JUP, LPP, CYP1B1, DAB2IP, ACTN1, NOTCH1, EHD2, TUBA1A, DAB2, PKM, NR3C1, NELL2, MGP, FAT1, FLNA, WNK1, DUSP6,
TUBB2A, LIMA1, COL18A1, STAT3, SOCS3, PTPRS, SORBS1, MYOF, ENC1, KCNMA1, FANCA, MEIS2, MBNL1, S100A10, KLF2, FNDC3B, CLIC4, TACC2, FOXC1, FTH1, DCLK1, BCL9L, NUAK1

Transcription factor: NFIX (nuclear factor I X)
